Spastic Paraplegia
Homo sapiens, Harmonizome dataset DisGeNET Gene-Disease Associations

Spasticity and weakness of the leg and hip muscles. (Human Phenotype Ontology, HP_0001258)

Link: https://www.disgenet.org/browser/0/1/0/C0796019
Set type: disease
Association: gene-disease associations curated from genetic association studies
Measurement: genetic association by data aggregation from genome-wide association and other genetic association studies

Genes (214):
CYP2B6, LAMB1, BORCS7, ST14, AP4S1, KY, NOP56, PAX3, HACE1, MLC1, AP4M1, RNF170, CYP2U1, DNM1L, GAN, L1CAM, ATXN2, CYP39A1, ATXN3, REEP2, DDHD1, KLC4, MAP1LC3B, SNTB1, PEX3,
HSPA14, ARX, FIG4, PDHX, MTRFR, AMPD2, AIFM1, ATP2B4, USP8, HSPE1, TECPR2, IFT122, PNPLA6, VPS37A, NT5C2, TMEM67, C19orf12, PANK1, DYNC1H1, IMMT, KIF5B, PSEN1, VAMP1, S100A4, DCTN1,
RNASEH2B, SPART, STATH, SLC16A2, ST3GAL5, APP, ATXN7, CDK2AP1, TAPBPL, IFIH1, VCP, FARS2, ATP1A1, PQBP1, SLC30A6, AAAS, RAB3GAP2, ALS2, POLR3A, DSTYK, OPA1, MFN2, ATL3, ERCC5, PDXP,
C9orf72, UBQLN2, MT-ATP6, ATP13A2, NKX1-1, KDM5C, TOE1, ATL1, WASHC5, GARS1, MAD2L1BP, ABCB6, PRKRA, GJC2, PLA2G6, CAPN1, BSCL2, CCT5, NFU1, KRIT1, KIDINS220, ABCC6, PPM1N, KIF1B, PRDX5,
ARG1, CALM1, GART, RTN1, CXCL1, KLF4, SLC2A1, REEP1, PLP1, DPY30, MCM7, TXNRD1, CPT1C, NPPA, FXN, ARL6IP1, AP5Z1, UBAP1, EPB41L4A, BIVM-ERCC5, SYNE1, ALDH3A2, GRID2, AP4B1, GBE1,
SELENOI, GBA2, SLC25A15, CYP7B1, LY6E, STXBP1, ENTPD1, STUB1, CAMKMT, SNCA, FLRT1, HSPB8, GPT2, NEFL, KIF1C, KCNA2, PRKN, KIF1A, LYST, FA2H, KIF5A, ERLIN2, PANK2, ERLIN1, NIPA1,
SPAST, FBXO7, SLC1A2, HSPB1, TBK1, GALC, CAPN3, ATRX, ZFYVE27, ABCD1, CACNA1A, DNM2, CUX1, TFG, BICD2, TUBB4A, SACS, ZFYVE26, ITPR1, IBA57, VTN, DDHD2, GCH1, B4GALNT1, HSD17B6,
PCBP1, MAG, HSPD1, SPG11, AP4E1, CDSN, PLK2, SPG21, SLC1A4, KLC2, HSPA4, PTHLH, FAR1, KIF5C, POU2F3, HYCC1, CALM3, UCHL1, CACNA1D, EGFR, YME1L1, AFG3L2, WDR45B, TH, MAPK8,
RTN2, EPHB1, CALM2, SFXN1, PCYT2, SETX, GLRX5, DAPK1, WDR48, ATAD3A, ALDH18A1, GFAP, SLC33A1, SPG7
